Organism: Bos taurus
Source: Gene Ontology annotations
Aspect: molecular function
Evidence codes: IEA electronic annotation; ISS sequence or structural similarity

Genes annotated directly (2):
- NPEPPS: enables, IEA
- ANPEP: enables, IEA; ISS

GO term: alanyl aminopeptidase activity
Catalysis of the release of an N-terminal amino acid, preferentially alanine, from a wide range of peptides, amides and arylamides.
Identifier: GO:0016285
Synonyms: cytosol alanyl aminopeptidase activity
Parent terms: is a aminopeptidase activity
